# RNA transmembrane transporter activity

Organism: Dictyostelium discoideum
Source: Gene Ontology annotations
Aspect: molecular function
Evidence codes: ISS sequence or structural similarity

Enables the transfer of RNA, ribonucleic acid, from one side of a membrane to the other.

Genes annotated directly (1):
- sid1 (systemic RNA interference defective protein 1): enables, ISS

Identifier: GO:0051033
Parent terms: is a nucleic acid transmembrane transporter activity
